HLA-H (Homo sapiens): relations recorded in curated interaction databases

HLA-H interacts with CUL3 (IntAct/BioGRID) [PMID 21145461]; EGFR (IntAct/BioGRID) [PMID 35384245]; FGFR3 (IntAct/BioGRID) [PMID 35384245]; FLT4 (IntAct/BioGRID) [PMID 35384245]; HLA-B (IntAct/BioGRID) [PMID 26186194, 28514442, 33961781]; HLA-C (BioGRID) [PMID 26186194, 33961781]; HLA-E (IntAct/BioGRID) [PMID 26186194, 28514442, 33961781]; HLA-G (BioGRID) [PMID 33961781]; HSPA8 (IntAct) [PMID 29764935]; NR3C1 (BioGRID) [PMID 35124280]; PRKN (BioGRID) [PMID 35256949]; PTPRO (BioGRID) [PMID 27432908]; RB1CC1 (BioGRID) [PMID 34226595]; RYBP (IntAct) [PMID 34316702]; SFTPC (BioGRID) [PMID 33961781]; SQSTM1 (IntAct) [PMID 20562859]; STT3B (IntAct) [PMID 35384245]; TRIM67 (BioGRID) [PMID 36215168]; TUBA1A (IntAct/BioGRID) [PMID 29568061]; TYRO3 (BioGRID) [PMID 35384245].